Hnf4a (hepatic nuclear factor 4, alpha) (part 3 of 5)
Mus musculus, UniBind robust binding sites

Method: ChIP-seq peaks with a well-placed motif match, within 1000 bases of a transcription start site; from most of the collection's experiments

Genes with a site, most supported first, continued:
Ccdc146, Gm42509, Rint1, ENSMUSG00000089475, Prkag2os1, Galnt11, Rnf32, ENSMUSG00000106229, Slc4a1ap, Supt7l, Gm15615, ENSMUSG00000093885, Slc5a1, Slbp, ENSMUSG00000106834, Fgfr3, Hgfac, Stx18, Gm42858, ENSMUSG00000029089, ENSMUSG00000105020, ENSMUSG00000095857, Pds5a, Gm26725, Slc30a9,
Ugt2b5, Gm43368, Ankrd17, Gm43449, Septin11, Gm43173, Cnot6l, Cfap299, ENSMUSG00000104545, Hnrnpd, 5430416N02Rik, ENSMUSG00000098793, Gm42690, Cops4, ENSMUSG00000087786, Gm43510, Cds1, Aff1, Gbp10, Gm26692, ENSMUSG00000105421, Tmem175, Gak, Gm43119, Crybb3,
Ficd, Trpv4, Tchp, Wsb2, Gm42550, ENSMUSG00000095477, Arpc3, Tmed2, Ccdc92, Zfp664, Septin14, Chchd2l2, ENSMUSG00000029720, Fbxo24, Lrch4, Mepce, Cops6, Micall2, Psmg3, Gm26938, ENSMUSG00000087248, Iqce, Fbxl18, ENSMUSG00000090981, ENSMUSG00000075569,
ENSMUSG00000091351, Cyp3a11, Brca2, Gm44250, Gm4876, ENSMUSG00000095596, Nrf1, Mir29a, ENSMUSG00000060411, Gm7463, Slc37a3, Gstk1, AI854703, Tmem176a, Tmem176b, Pals2, Skap2, Gm44077, ENSMUSG00000108371, Mat2a, Particl, Kcmf1, Suclg1, Gm44202, Nagk,
Dusp11, 4930553P18Rik, Tgfa, Tia1, Gm28719, Gmcl1, Gm44418, Gm45901, Arl6ip5, ENSMUSG00000088699, Gm44193, Gm22591, Tada3, Arpc4, Tsen2, Raf1, ENSMUSG00000107994, Zfp637, Wnk1, Gm44124, Phc1, Gm16556, Pex5, Ing4, Gm44597,
ENSMUSG00000030337, Tapbpl, 2310001H17Rik, Magohb, ENSMUSG00000107728, H2aj, ENSMUSG00000105415, Wbp11, Dera, Gm30784, Gm43910, Bmal2, Mansc4, Ccdc91, ENSMUSG00000072660, Gm17216, Sinhcaf, Leng8, D030047H15Rik, Tmem238, Zfp667, Zfp329, Ube2m, Obox4-ps2, Nop53,
ENSMUSG00000093249, Napa, Kptn, Zc3h4, Ap2s1, Vasp, Mark4, Apoe, Lncob1, Pafah1b3, 4732471J01Rik, Ceacam1, Rab4b, Sertad3, Ech1, Aplp1, Prodh2, Ffar2, Hpn, Lsm14a, ENSMUSG00000086184, ENSMUSG00000108732, ENSMUSG00000108575, Uri1, Zfp715,
Gm45713, Flt3l, Slc6a21, ENSMUSG00000076036, ENSMUSG00000109632, Uevld, Ube3a, ENSMUSG00000108620, Mphosph10, Mcee, Pcsk6, Gm20684, Lrrk1, Synm, Gm45102, Nr2f2, 6030442E23Rik, Rps17, Picalm, 2310010J17Rik, Gm45222, Tmem126a, Gm44907, Ccdc90b, Usp35,
Kctd21, Emsy, Gm45187, Rrm1, Fhip1b, Gm45885, Arfip2, ENSMUSG00000089847, Gm45799, Akip1, Ipo7, Zfp143, Zbed5-ps, Gm45017, ENSMUSG00000108303, Tmc7, Mosmo, ENSMUSG00000097343, Slc5a11, Gm17136, Eif3c, Gm25579, Sult1a1, Dctpp1, Zfp629,
ENSMUSG00000087530, Bnip3, Pgghg, B4galnt4, Taldo1, Pnpla2, Gm16982, LTO1, Bc1, Ing1, Gm45520, Xkr5, Ash2l, Gm45411, Zfp703, Tti2, Snord13, Gm38414, Dlc1, Mtus1, Klkb1, ENSMUSG00000084954, ENSMUSG00000100706, Galnt7, Mfap3l,
ENSMUSG00000109930, Hpf1, ENSMUSG00000045746, Naf1, Zfp963, Pgls, Klf2, Eps15l1, Gm45779, ENSMUSG00000097000, Ndufb7, Misp3, Gm50464, Gcdh, Trir, Mir7070, Gpt2, Siah1a, ENSMUSG00000074178, Gm27168, Tent4b, Ces1b, Gm45764, Herpud1, Cpne2,
Gm7418, Gm31036, Gm8748, Gm7208, Ces3a, Hsd11b2, Zfp612, Ldhd, Bcar1, Gabarapl2, Wwox, Atmin, Gm20694, Adad2, Atp2c2, Foxc2, Zcchc14, Klhdc4, ENSMUSG00000077421, Zfpm1, 4732419C18Rik, Gm45866, Pgbd5, Egln1, Msantd4,
Taf1d, S1pr2, Dnm2, Smarca4, Ccdc159, Zfp809, Gm16164, ENSMUSG00000111771, Stt3a, Gm26787, Ccdc15, Siae, Spa17, Gramd1b, Hspa8, Gm36435, H2ax, ENSMUSG00000105072, Gm48853, Zpr1, Nxpe2, Sdhd, Timm8b, Sin3a, Bbs4,
Gm20275, Gm17853, ENSMUSG00000111147, Pias1, Dpp8, Igdcc4, Gm16218, Pdcd7, Zfp609, Trip4, Rora, Bnip2, Cgnl1, Gm27255, Me1, A330041J22Rik, Plscr4, Dipk2a, Gm37113, Mras, Stag1, Gm28548, Parp3, Rrp9, Slc38a3,
Mst1, Apeh, Ndufaf3, ENSMUSG00000103103, Nme6, ENSMUSG00000070282, Cspg5, Stt3b, Gm39460, Gask1a, Gm39465, Gm47122, ENSMUSG00000110834, Tfe3, Ftsj1, Gm14636, Upf3b, Mcts1, Elf4, Htatsf1, ENSMUSG00000080555, Mecp2, Ikbkg, Gm7155, Tbl1x,
Nono, Pgk1, Hmgn5, Zmat1, Prps1, Bclaf3, Gm37180, Tcea1, Alkal1, Terf1, Gm24075, Gsta3, Gm4956, ENSMUSG00000093963, Rab23, Actr1b, Tmem131, ENSMUSG00000086064, Mrpl30, Mitd1, Gm17767, Gm29453, Myo1b, Nab1, Ormdl1,
Pms1, Gm28778, Boll, ENSMUSG00000100372, Clk1, Gm37121, Klf7, Pikfyve, Kansl1l, Fn1, Apol7d, Igfbp2, Mir6351, Rufy4, Tmbim1, Slc23a3, Gm38265, Farsb, Nppc, Eif4e2, Gm19085, Ankmy1, Agxt, Septin2, Sept2,
Gm37779, Zcchc2, Gm7160, Tfcp2l1, Gm3508, Gm27184, Tmem185b, Tmem177, Tmem37, Ddx18, Gpr39, Rassf5, Gm37676, Optc, Gm1627, Zfp281, Platr23, Aspm, Uchl5, Ro60, Gm29170, Gm38009, Shcbp1l, Ier5, Cop1,
Mpc2, Adcy10, Slamf9, Sdccag8, Cep170, Gm31728, H3f3a, H3f3aos, Wdr26, Degs1, Tlr5, Gm37986, Ppp2r5a, Gm16897, Gm21781, Katna1, Gm48614, ENSMUSG00000112146, B230208H11Rik, Cited2, ENSMUSG00000110938, Gm48563, Map3k5, Bclaf1, ENSMUSG00000069713,
Pde7b, Vnn3, Med23, Gm36908, L3mbtl3, Rnf146, Gm30698, Gm48215, Rsph4a, 5730435O14Rik, Snx3, Bend3, Qrsl1, Rtn4ip1, Atg5, Mcm9, LOC100504180, Duxf3, Ddit4, Ascc1, Sgpl1, Nodal, Nrbf2, Cabcoco1, Gm40692,
Specc1l, Zfp280b, Slc5a4b, Gm49325, Pfkl, Wdr18, Adat3, Scamp4, Dot1l, Gadd45b, Hmg20b, Nfic, ENSMUSG00000112084, Slc41a2, Washc4, Nuak1, Gm47962, Hsp90b1, ENSMUSG00000092686, Gas2l3, Bltp3b, Cfap54, Metap2, Nudt4, Rlig1,
Alx1, Zdhhc17, Lgr5, Rab3ip, ENSMUSG00000112627, Gm48903, Llph, Gm15910, Lemd3, ENSMUSG00000112871, Agap2, Dctn2, Mbd6, ENSMUSG00000092593, R3hdm2, ENSMUSG00000086499, Gls2, Spryd4, Mir6914, Patz1, Sec14l2, Ewsr1, Rhbdd3, Pold2, Ykt6,
Gm11401, Ddx56, Ccdc201, ENSMUSG00000104244, Actr2, Rab1a, Gm12034, Wdpcp, Mdh1, Fam161a, Xpo1, Vrk2, ENSMUSG00000068314, Cfap36, Acyp2, Bod1, Wwc1, Mat2b, Gm12153, Mgat1, Rasgef1c, Maml1, Zfp2, Nhp2, Gm12212,
ENSMUSG00000082271, ENSMUSG00000082380, ENSMUSG00000082180, Gm12249, Gemin5, 2810021J22Rik, Rnf187, ENSMUSG00000072898, Zfp867, Nlrp3, Nt5m, 4930412M03Rik, Srebf1, Drg2, Llgl1, Top3a, Smcr8, Dhrs7b, Slc47a2, Sack1g, Snord49b, Snord49a, 2410006H16Rik, Tmem220, Ndel1,
Rnf227, Kdm6bos, Shbg, Fxr2, Gm12309, Tnfsf13, Nlgn2, Kctd11, Eif5a, Phf23, Acadvl, Bacc1, Eno3, Camta2, Inca1, Rpain, Nup88, ENSMUSG00000096455, Zzef1, Cyb5d2, Srr, Mir132, Mir212, Rtn4rl1, Rpa1,
Smyd4, Gm12336, Efcab5, Abhd15, Nek8, Sdf2, Aldoc, Tmem97, Nf1, Evi2b, Tefm, Adap2, Slfn2, Ccl6, ENSMUSG00000088631, Tbx4, Tubd1, Rps6kb1, Ypel2, Srsf1, Gm11508, 4930556N13Rik, Pctp, Nme2, Luc7l3,
Fam117a, Gm11521, Hoxb3os, Sp2, Osbpl7, Gm11574, Kpnb1, Mllt6, Fbxl20, Gm20644, Pgap3, Cdc6, Krt222, Odad4, Nkiras2, Ghdc, Stat3, ENSMUSG00000065820, Rdm1, ENSMUSG00000065767, Rundc3a, Mir6930, Arhgap27os3, Tlk2, Limd2,
ENSMUSG00000075480, Tex2, Wipi1, Mtnap1, Vcf1, Cpsf4l, Cdc42ep4, Kif19a, Jpt1, Gga3, Mrps7, Itgb4, Qrich2, Sphk1, Tmc6, Enpp7, Cbx4, Ccdc40, Tbc1d16, Rptor, Baiap2, Gm11767, Faap100, ENSMUSG00000084983, P4hb,
Sirt7, Mir6936, Notum, ENSMUSG00000053613, Ccdc57, Fn3krp, Gm48898, Gm48075, Laptm4a, Rdh14, Ddx1, Greb1, Gm36495, Gm49326, Grhl1, ENSMUSG00000113774, Adi1, Cbll1, Gm29541, Nampt, Ahr, Gm48236, Bzw2, Ankmy2, Gm17056,
Ifrd1, Gm7008, Mir1938, Gm47399, Fkbp3, Mgat2, Rpl36al, Pole2, Gm47545, L2hgdh, Dmac2l, Actr10, Psma3, Timm9, Trmt5, Slc38a6, Prkch, Hspa2, Tmem229b, Dcaf5, Dcaf4, Bbof1, Jdp2, Gm47863, ENSMUSG00000098423,
Gm8504, Gm6566, Ahsa1, Vipas39, ENSMUSG00000106561, Gm47139, Serpina6, Serpina1d, ENSMUSG00000086432, ENSMUSG00000093356, Serpina3a, Gm24334, ENSMUSG00000113193, ENSMUSG00000113605, Gm19605, Xrcc3, Mir3073a, Mir3073b, A530016L24Rik, Adss1, Akt1, ENSMUSG00000103898, Btbd6, Tedc1, Net1,
Akr1e1, ENSMUSG00000094772, Wdr37, Gm48374, Idi1, Gm48574, Gm47404, Gm47323, Gm47882, Cdk13, Zscan12, ENSMUSG00000082396, ENSMUSG00000113440, H3c6, Hfe, Slc17a2, Slc17a3, Carmil1, Aldh5a1, ENSMUSG00000086448, Mrs2, Ripk1, Gm26395, ENSMUSG00000114866, Bloc1s5,
Gm47400, Elovl2, Nedd9, Gm48570, Ranbp9, Gm47683, Phf2, ENSMUSG00000086889, Fam120a, Cenpp, Nol8, Cks2, Cltb, Faf2, Dok3, Ddx41, ENSMUSG00000114633, Fam193b, Pcbd2, Slc25a48, Gm47603, Gm47602, ENSMUSG00000110393, Zfp369, Zfp759,
Zfp457, Fastkd3, Mtrr, Slc6a19, Slc6a19os, Gm47467, Gm5626, Gm47470, Erap1, ENSMUSG00000077337, Glrx, Arrdc3, Cox7c, Cmya5, Gm48881, ENSMUSG00000114425, Gm18134, Tnpo1, Rad17, ENSMUSG00000052293, ENSMUSG00000078941, Ccnb1, Gm2534, Gm54655, Srek1,
Erbin, Gm15287, Pelo, Nnt, ENSMUSG00000116207, Nim1k, ENSMUSG00000114369, Rpp14, Pxk, Gm48857, Il3ra, Gm47794, Ube2e1, Saysd1, Mrps16, Kat6b, Slmap, Arhgef3, ENSMUSG00000093034, Gm35164, Rft1, Nisch, ENSMUSG00000115745, A930038B10Rik, Gpr15lg,
Txndc16, Gpr137c, Gm48933, Cgrrf1, ENSMUSG00000061510, Wdhd1, Socs4, Gm49189, Parp2, Rpph1, Rnase10, Rem2, Fitm1, Gm15932, Irf9, Eef1akmt1, 1700039M10Rik, Gm9012, ENSMUSG00000114720, Spryd7, Hmbox1, Ints9, Elp3, Rhobtb2, Gm49417,
Itm2b, Dnajc15, Epsti1, Gm49028, Dzip1, Uggt2, Gm16835, Mbnl2, Farp1, Ubac2, ENSMUSG00000102112, ENSMUSG00000087221, Card6, Lifr, C1qtnf3, Laptm4b, Rida, Pop1, ENSMUSG00000115715, Gm10384, Gm24833, Gm41307, Emc2, Gm10373, Taf2,
Zhx2, Zhx1, Gm29394, A1bg, Gsdmc4, Tg, Ptk2, Gm49066, Ly6d, Eef1d, Tigd5, Mapk15, Mroh1, Apol6, Gm22107, Sh3bp1, Gm49510, Mgat3, Mrtfa, 4930483J18Rik, Slc25a17, Rbx1, Gm49502, Cyp2d12, ENSMUSG00000099022,
Gm49429, Cyp2d36-ps, A4galt, Tspo, Fbln1, Ttc38, Zbed4, Hdac10, Miox, Gxylt1, Pus7l, Irak4, Hdac7, Vdr, Asb8, Gm34152, Prkag1, Kmt2d, Tuba1b, ENSMUSG00000116223, ENSMUSG00000115938, Cox14, ENSMUSG00000092014, Gm49495, Atf1,
Tmt1a3, Tfcp2, Krt4, Slc61a1, Espl1, Gm49479, Gm10337, Zfp385a, Gm37186, Tfap4, Nmral1, Hmox2, Mettl22, Mrtfb, Parn, Pla2g10, Rrn3, Marf1, Spidr, Gm9974, Sdf2l1, Aifm3, Gm49785, Med15, Dgcr8,
Tango2, ENSMUSG00000087556, Gnb1l, Rtl10, 2510002D24Rik, Gm28539, Ap2m1, Gm15760, Alg3, Eef1akmt4, Eef1ece2, Clcn2, Igf2bp2, Bcl6, Gm37419, Gm41434, A230028O05Rik, ENSMUSG00000087605, Ppp1r2, Pigz, Gm49731, Heg1, Itgb5, Gm15829, Slc49a4,
Hspbap1, Fam162a, Mix23, Adprh, Gm49585, Cblb, Pcnp, Senp7, Riox2, Nsun3, Zfp654, Cxadr, D16Ertd472e, Gm49228, Usp16, Gm49704, Cfap298, ENSMUSG00000116607, Ifnar2, Chaf1b, Mx1, Zbtb21, A630089N07Rik, Gm4829, Zdhhc14,
Rnaset2b, Gm49721, Rnaset2a, Gm49673, Tdgf1-ps2, Gm24794, Slc22a1, Acat2, Sod2, ENSMUSG00000085705, Zfp960, Gm5165, Zfp760, Casp16, Gm53023, Paqr4, Gm50066, Abca17, Tbl3, Snora78, Msrb1, Meiob, Metrn, Dusp1, Gm50275,
Ggnbp1, Hmga1, Gm49774, Smim29, ENSMUSG00000116884, Fkbp5, Brpf3, Kctd20, ENSMUSG00000117080, Srsf3, Gm16196, ENSMUSG00000067575, Ppil1, Gm50068, Pim1, Cmtr1, Zfand3, Gm50019, ENSMUSG00000118382, Ndufv3, Pknox1, Zfp870, Zfp101, Cd320, Kifc1,
Tapbp, Gm19412, Hsd17b8, H2-DMa, Tap1, Psmb9, C4a, Ehmt2, Snord52, Abhd16a, Apom, Prrc2a, Ppp1r18, ENSMUSG00000087443, 2310061I04Rik, Gm16279, ENSMUSG00000092317, Trim26, H2-M6-ps, H2-M3, Adgrf5, 1700071M16Rik, Mrpl14, Tmem63b, 1600014C23Rik,
Foxp4, Ubxn6, Plin5, Mydgf, Kdm4b, Clpp, Khsrp, Vapa, Ddx11, Zbtb14, ENSMUSG00000117069, ENSMUSG00000073374, Myl12a, Gm49909, Wdr43, ENSMUSG00000117637, Birc6, Heatr5b, Gpatch11, Atl2, Arhgef33, Gm10190, Gm19689, Cox7a2l, Epas1,
Msh2, Bambi, Gm10556, Zfp438, ENSMUSG00000117359, Npc1, Slc25a46, ENSMUSG00000092124, Sap130, ENSMUSG00000097413, Srp19, Fam13b, Sil1, Gm50149, Smim33, Ube2d2a, Cxxc5, Ankhd1, Spry4, Arhgap26, Prelid2, Snx2, Snx24, Phax, Aldh7a1,
Cdx1, Fbxo38, Spink10, Txnl1, Wdr7, ENSMUSG00000118017, Alpk2, Afg3l2, Ptpn2, Ldlrad4, Poli, Ska1, Mbd1, Rpl17, Gm23301, Snord58b, BC031181, Gm50313, Ctif, Mbp, Zfp516, Cyb5a, Mrpl21, Ighmbp2, Cpt1a,
Gm36608, ENSMUSG00000117739, Tbx10, Gstp1, Tmem134, ENSMUSG00000117718, Rbm4, Ctsf, Drap1, AI837181, Mus81, Neat1, Capn1, Mrpl49, Tm7sf2, Sac3d1, Otub1, Plaat3, Nxf1, Ubxn1, Snora57, 1810009A15Rik, Mir5136, Gm49416, Eml3,
Rom1, Fads1, Sdhaf2, Cpsf7, Tmem138, Cyb561a3, Ms4a18, Or4d11, Tmc1, Gda, Tjp2, Fxn, Kank1, Uhrf2, ENSMUSG00000098670, Mir107, Ppp1r3c, Btaf1, Marchf5, Noc3l, Cyp2c50, Pik3ap1, Gm16541, Slc25a28, BC037704,
Scd2, Gm50334, Gm29594, Ldb1, Gm50306, 4833438C02Rik, Trim8, Cnnm2, Calhm3, Gpam, Zdhhc6, Vti1a, Nrap, Meig1, Cdnf, Msantd7, Hspa14, Phyh, Usp6nl, ENSMUSG00000118578, Pfkfb3, Ankrd16, Trdmt1, Hacd1, Skida1,
ENSMUSG00000086340, Gad2, Pnpla7, Noxa1, Slc34a3, Paxx, Rabl6, Lhx3, Qsox2, Notch1, Surf6, Rexo4, Adamtsl2, Ddx31, Gtf3c4, Cfap77, Dync2i2, Ntmt1, Gm13442, Bbln, Lcn2, Naif1, Fpgs, Ndufa8, ENSMUSG00000084124,
Mir181a-2, Wdr38, ENSMUSG00000085755, Rpl35, Gm13504, Gm13548, Nr4a2, ENSMUSG00000084938, 4930555B11Rik, Wdsub1, Gm13574, Gm13576, Cobll1, ENSMUSG00000086881, Spc25, Phospho2, Cfap210, Ubr3, Dync1i2, Slc25a12, ENSMUSG00000086231, Map3k20, Cdca7, Dusp19, Itgav,
Zswim2, Ctnnd1, Selenoh, Fnbp4, Atg13, ENSMUSG00000075036, Prdm11, Alkbh3, ENSMUSG00000076233, ENSMUSG00000082845, 4931422A03Rik, A930018P22Rik, Prrg4, Fibin, Slc5a12, ENSMUSG00000074970, Slc12a6, ENSMUSG00000096764, Mir674, Gm13986, Zfp106, Ubr1, Hypk, Serinc4, Slc30a4,
Slc27a2, ENSMUSG00000109931, Chchd5, Vps16, Pced1a, Mrps26, 4930473A02Rik, Ubox5, Fastkd5, Atrn, ENSMUSG00000085566, Cenpb, Adra1d, 5330413P13Rik, Shld1, Flrt3, Gm22310, Kif16b, Rrbp1, ENSMUSG00000086384, Sec23b, ENSMUSG00000001768, Ralgapa2, Napb, Cstdc2,
Cst3, Gins1, Fkbp1a, ENSMUSG00000087433, Bpifb4, Bpifb1, Snta1, Gm826, Ift52, Hnf4a, 0610039K10Rik, Wfdc3, Gm11465, Gm11468, ENSMUSG00000085914, ENSMUSG00000087684, Bcas1, Stx16, Gnasas1, ENSMUSG00000098342, ENSMUSG00000098535, Gnas, Ctsz, ENSMUSG00000082641, Edn3,
Taf4, 4921531C22Rik, Adrm1, Arfgap1, Helz2, Gmeb2, Rtel1, Tpd52l2, Zfp512b, Pcmtd2, 2700069I18Rik, Zbtb10, Snx16, Rbis, A930001A20Rik, Ythdf3, Cp, Hps3, Slc2a2, Rpl22l1, ENSMUSG00000103827, Prkci, Kcnmb3, Atp11b, Ccna2,
Spry1, Noct, Supt20, Ccna1, 4931419H13Rik, Gm43376, Selenot, Lekr1, Ppm1l, Bche, Mnd1, Cd1d2, Hapln2, Pmf1, Ubqln4, Lamtor2, Ash1l, Dap3, Il6ra, Gm42809, Npr1, S100a10, Rorc, Gm38411, Tnfaip8l2,
Sema6c, Rprd2, Prpf3, Gm26594, Ciart, Bola1, ENSMUSG00000106431, H2bc21, H2ac20, H4c14, Gm38227, ENSMUSG00000097299, ENSMUSG00000097539, Rbm8a, 6330549D23Rik, Pias3, Acp6, Chd1l, Sec22b, Gm15999, Notch2, Gm42819, Hao2, ENSMUSG00000085121, Wars2,
Gm43242, Lrig2, ENSMUSG00000105659, Gstm5, 4933431E20Rik, ENSMUSG00000049231, Cyb561d1, Psma5, ENSMUSG00000085102, Gm43099, Mybphl, Psrc1, Gm12522, Sars1, Myoz2, Larp7, Zgrf1, Casp6, Gm23196, Manba, Rap1gds1, Hs2st1, ENSMUSG00000064960, Syde2, Ctbs,
Dnase2b, Zzz3, Rabggtb, ENSMUSG00000065463, Gm24494, Gm43400, Cryz, Rab2a, Ndufaf6, Pdp1, 1700123M08Rik, Otud6b, Pnisr, Lyrm2, Ndufb6, Gm12406, Vcp, Slc25a51, Trim14, Gm16731, Acnat1, Pgap4, ENSMUSG00000083735, Tmem38b, Klf4,
Elp1, Abitram, Txn1, Snx30, Mup6, Mup-ps6, ENSMUSG00000096891, Mup22, Slc31a2, Rnf183, Bspry, Megf9, Tle1, Kdm4c, ENSMUSG00000085482, Dennd4c, Focad, Junos, ENSMUSG00000084939, Cyp2j6, 0610025J13Rik, ENSMUSG00000076294, Gm12852, Gm12793, Pde4b,
Pdzk1ip1, Cyp4b1, Tex38, ENSMUSG00000028698, Plk3, Best4-ps, Kif2c, Tmem53, Armh1, Ptprf, Tie1, ENSMUSG00000086683, Svbp, P3h1, AU022252, Foxo6, Trit1, Ppie, Sf3a3, Dnali1, Snip1, Gm12939, Snord85, Xkr8, Gm29942,
Rps6ka1, Sh3bgrl3, Paqr7, ENSMUSG00000085002, Gm12991, ENSMUSG00000082743, Hmgcl, Gale, Hnrnpr, Micos10, Capzb, ENSMUSG00000083404, Mrto4, Emc1, Klhdc7a, Mir2139, Crocc, Cplane2, AI507597, Prdm2, 2510039O18Rik, Mthfr, Ubiad1, Tardbp, Kif1b,
Gm24381, Slc2a7, ENSMUSG00000082140, Rere, Park7, Zbtb48, Hes2, Ttc34, Pex10, Ski, Prkcz, 5830444B04Rik, Cdk11b, Gm16023, Ccnl2, Agrn, Cdk6, Steap4, ENSMUSG00000105068, Dbf4, Slc25a40, Crot, ENSMUSG00000099209, Gm37153, 5031425E22Rik,
Klhl7, Asic3, Chpf2, Nub1, ENSMUSG00000088842, Paxip1, Insig1, Mir1960, Slc5a6, Atraid, Ywhah, Nelfa, Rnf4, Gm43377, Acox3, Tmem128, Cd38, Tapt1, Gm42984, Lcorl, ENSMUSG00000105459, Anapc4, Dcun1d4, Fip1l1, Cep135,
Polr2b, Noa1, Uba6, Gm53044, Rufy3, Grsf1, Mob1b, Gm9958, Gm43090, Sdad1, Ccng2, ENSMUSG00000106263, Gm42759, 2310034O05Rik, Gm15777, Wdfy3, ENSMUSG00000106586, Arhgap24, ENSMUSG00000104684, Gbp9, Gbp11, Lrrc8b, Gm43817, Zfp932, ENSMUSG00000097863,
Plcxd1, Chfr, Pus1, Pitpnb, ENSMUSG00000099219, Gm27680, Gm26953, Gm42161, Gm43094, Triap1, Gatc, Gm14508, ENSMUSG00000086945, Pebp1, Gm9754, Oas1g, Hectd4, Camkk2, Gm43684, Orai1, ENSMUSG00000106555, Gm38102, Hpd, Gm43661, Mphosph9,
Mtrfr, Sbno1, ENSMUSG00000099144, Rilpl2, Ubc, Gusb, Gtf2i, Gtf2ird1, Gm25492, Nsun5, Mir7034, Ssc4d, Cux1, Srrt, Pop7, 9130604C24Rik, Zscan21, Gpr146, Zfand2a, Tmem184a, Mmd2, Baiap2l1, Dmrt1i, Cdk8, Gm34333,
Uspl1, Mm2pr, Hsph1, Stard13, Ppp1r9a, Pon2, Slc25a13, Glcci1, A430035B10Rik, Foxp2, Gm36503, Pot1a, Ahcyl2, Ubn2, Mgam, Zfp398, Krabd3, Gm16630, Zfp862-ps, Hnrnpa2b1, Cbx3, Nod1, Nt5c3, Gm44052, Krcc1,
Mir8112, Gm29438, Rnf181, Gcfc2, Gm15864, Bola3, Dguok, Rab11fip5, Cct7, Pradc1, ENSMUSG00000040078, Nat8b-ps, C87436, Gm44036, ENSMUSG00000060416, Txnrd3, Chst13, ENSMUSG00000089781, ENSMUSG00000093052, Tmf1, Itpr1, Vgll4, Washc2, 9530062K07Rik, ENSMUSG00000042087,
Slc6a13, Mug7-ps, M6pr, Lpar5, Gapdh, Gm44958, BC049715, Etfrf1, Dnai7, ENSMUSG00000085355, Gm44459, Isoc2b, Zfp628, Gm45069, Clcn4, Mir5620, Kat6b-ps2, Sult2a3, C5ar2, Ccdc9, Fosb, Clptm1, Nectin2, Zfp93, Arhgef1,
Dedd2, ENSMUSG00000108523, Mia, Gm21983, Gm44641, Ltbp4, Shkbp1, Gm20479, ENSMUSG00000087371, Timm50, Gm6518, Ifnl3, Fbxo17, Yif1b, Gm26920, Zfp566, Tbcb, Polr2i, Nfkbid, Cox6b1, Gpatch1, Ccne1, Plekhf1, Pop4, Gm28453,
Gm44573, Zfp788, Klk1b11, ENSMUSG00000108322, Pold1, Prmt1, Fcgrt, Rpl13a, Tulp2, Gm45808, Dhdh, Saa4, Saa1, Misfa, E2f8, Gm2788, Apba2, Nsmce3, Gm10619, ENSMUSG00000108448, Gm45004, ENSMUSG00000087896, Gm44815, Anpep, Gm44950,
Rccd1, Wdr73, 2900076A07Rik, ENSMUSG00000109383, ENSMUSG00000109341, Eed, Nars2, C230038L03Rik, Gm45012, Mogat2, Arrb1, Rnf169, Inppl1, Anapc15, ENSMUSG00000093388, Pgap2, Nup98, Stim1, Mrpl17, Snora3, Gm24888, ENSMUSG00000105232, ENSMUSG00000073867, Sbf2, Acsm1,
Acsm3, Eef2k, ENSMUSG00000053358, Lcmt1, Katnip, Gtf3c1, Sbk1, Tufm, Mapk3, Ino80e, Hirip3, Pagr1b, Pagr1a, Zfp747l1, Bckdk, Trim72, Armc5, Sec23ip, Oat, Eef1akmt2, Dhx32, D7Ertd443e, Spef1l, Prap1, Gm45717,
Ifitm2, Ptdss2, Cracr2b, Ap2a2, Mrpl23, Cars1, ENSMUSG00000086828, ENSMUSG00000108874, ENSMUSG00000109442, Timm44, ENSMUSG00000109056, Gm45076, Gm45074, Lig4, 4833411C07Rik, Rasa3, Defb37, Mrps31, Gm45453, Htra4, Gm45745, Hgsnat, 2310008N11Rik, Gm45267, Nrg1,
Gsr, Gm8291, Mfhas1, Trmt9b, Asah1, Cyp4v3, Rwdd4a, Trappc11, Gm45576, Cdkn2aip, E030037K01Rik, Ints10, Lzts1, Zfp964, Lsm4, Myo9b, Haus8, Ankle1, Lsm6, ENSMUSG00000064926, Tbc1d9, ENSMUSG00000074228, ENSMUSG00000110580, Rfx1, C330011M18Rik,
Calr, ENSMUSG00000087685, Farsa, ENSMUSG00000118643, Man2b1, Snx20, Gm45290, ENSMUSG00000110216, Mt1, Nup93, Psme3ip1, Rspry1, Cx3cl1, ENSMUSG00000110577, Dus2, Ddx28, Zfp90, Tango6, ENSMUSG00000102271, Nqo1, Wwp2, Dhodh, Cog4, Sf3b3, Wdr59,
Znrf1, Adat1, ENSMUSG00000090217, ENSMUSG00000110459, Osgin1, Necab2, Zdhhc7, A130014A01Rik, Cox4i1, Emc8, Gm27021, Mthfsd, Piezo1, Gm10612, Gm29773, Abcb10, Ntpcr, Pard3, Cep57, Sesn3, Endod1, Fut4, Slc36a4, Fbxl12os, Gm48069,
Pin1, Kri1, Plppr2, Swsap1, Elof1, ENSMUSG00000111856, Dpy19l1, Gm47772, Dcps, Tlcd5, Nlrx1, Dpagt1, Hmbs, Slc37a4, Bcl9l, Ddx6, Atp5mg, Gm47160, Fdxacb1, Cfap68, Ppp2r1b, Gm6981, ENSMUSG00000099213, Poglut3, Snx33,
Prmt2ip, Stoml1, Pkm, 9230112J17Rik, Rplp1, Kif23, Smad3, Map2k1, Csnk1g1, Snx22, Dapk2, ENSMUSG00000074232, Lactb, Aqp9, Polr2m, Sack1b, Gm47789, ENSMUSG00000111335, Fbxo9, Cilk1, Gsta1, Gm39384, Ibtk, Snx14, Paqr9,
Xrn1, Atp1b3, ENSMUSG00000101209, Copb2, ENSMUSG00000051074, Mrps22, Msl2, Cdv3, Acp3, Nudt16, Alas1, Gm33564, Rpl29, 6430571L13Rik, Nprl2, Cyb561d2, Rassf1, ENSMUSG00000102300, Hyal1, Nicn1, Gpx1, Gm37401, Usp19, Arih2, Pfkfb4,
Gm38004, Cdc25a, Dhx30, Gm47097, Vipr1, Lyzl4, Abhd5, Tmem42, Gm9856, Gm49323, Tmem158, Limd1, Magix, Pqbp1, Timm17b, Atp6ap2, Jade3, Uxt, A230072C01Rik, Lonrf3, Utp14a, Zfp92, Gm26726, Bcap31, Abcd1,
Slc10a3, G6pdx, Dkc1, Tab3, Gm14874, ENSMUSG00000093916, Serpina7, Tbc1d8b, Apex2, Pfkfb1, Ribc1, Smc1a, Shroom2, Sh3kbp1, Cdkl5, Reps2, Rp1, Atp6v1h, ENSMUSG00000103067, Mybl1, Xkr9, Ube2w, Gm38342, Jph1, Smap1,
Fam135a, Gm37580, Mir6896, Gm3052, Gm37335, Gm42417, Sema4c, Cox5b, Cnot11, Rnf149, Il1r1, Mrps9, Uxs1, Ercc5, Hibch, Pgap1, Rftn2, ENSMUSG00000104310, ENSMUSG00000089822, Gm37760, Fam117b, Nbeal1, Cyp20a1, ENSMUSG00000088973, Ino80d,
Fzd5, Map2, Gm16076, Gm29186, ENSMUSG00000100444, Arpc2, Gm28364, Ihh, Cnppd1, Retreg2, ENSMUSG00000099204, Dnajb2, Gm15178, ENSMUSG00000099996, Mir6352, Mogat1, Cul3, ENSMUSG00000101483, Rhbdd1, Armc9, Usp40, Gm15369, Hjurp, Gm28381, Gpr35,
Kdsr, ENSMUSG00000100457, Clasp1, Ralb, Epb41l5, Ccdc93, Actr3, Nckap5, Eif2d, Ctse, Mdm4, Gm29257, Plekha6, Rabif, ENSMUSG00000096712, Gpr25, ENSMUSG00000097113, Gm37101, Gm18553, Glrx2, ENSMUSG00000100357, Lamc1, Rgs8, Rgs16, Rnasel,
Gm38302, Gorab, Scyl3, Mettl18, Firrm, Atp1b1, Gm37860, ENSMUSG00000103242, Creg1, Pou2f1, Gm26665, Mgst3, Uhmk1, 4930500M09Rik, Gm6345, Fcgr2b, ENSMUSG00000099119, Ppox, Itln1, Dusp23, Grem2, Fh1, Chml, ENSMUSG00000093132, Acbd3,
Gm37406, ENSMUSG00000054135, Trp53bp2, ENSMUSG00000073482, Disp1, Dusp10, 1700056E22Rik, Hlx, Mtarc2, Rab3gap2, Eprs1, ENSMUSG00000097261, Lyplal1, Prox1, Gm28172, Rps6kc1, Flvcr1, ENSMUSG00000097845, D730003I15Rik, Gm2272, Gm37432, Hhat, Hsd11b1, Akap12, ENSMUSG00000110983,
Fbxo5, Ginm1, Gm30906, Sash1, Gm48324, Utrn, Aig1, Gm47771, Tnfaip3, 4930405J17Rik, ENSMUSG00000111447, Sgk1, E030030I06Rik, Stx7, Enpp1, Echdc1, ENSMUSG00000110830, Tpd52l1, Rnf217, Gm48045, Calhm6, Hdac2, ENSMUSG00000046463, Marcks, Gm31992,
Rpf2, Amd1, Gm18671, Wasf1, Cdc40, Zbtb24, Foxo3, Mtres1, Lin28b, Gprc6a, Asf1a, Hsf2, 4930467K11Rik, Rpl27a-ps1, Pald1, Gm47595, Tysnd1, Aifm2, Gm25862, Hnrnph3, Dnajc12, Gm7530, Bicc1, Mmp11, Slc5a4a,
Gatd3a, Rrp1, Pdxk, ENSMUSG00000055704, ENSMUSG00000112224, Gm47015, Mir6909, Mier2, Palm, Polr2e, Pwwp3a, Gm15122, Apc2, Adamtsl5, Abhd17a, Mknk2, Slc39a3, Sgta, Dapk3, Apba3, Smim44, Gna11, AU041133, Gm40723, Appl2,
Gm47244, Tcp11l2, Ric8b, Ttc41, ENSMUSG00000054027, Gm47591, Nedd1, Mir1931, Ndufa12, Gm48868, Gm48882, ENSMUSG00000112439, Gm47671, Galnt4, Gm48768, Dusp6, Cep290, Tmtc3, Ccdc59, Mettl25, ENSMUSG00000112246, Rab21, ENSMUSG00000112301, Thap2, Myrfl,
ENSMUSG00000096357, Helb, Tmbim4, Srgap1, Mir6412, Gm30539, Prim1, Naca, Coq10a, Gm17201, Rnf41, Suox, Rab5b, Rnf185, 8430429K09Rik, ENSMUSG00000088519, Pes1, Gm11955, Mtmr3, Nf2, Thoc5, Kremen1, Ccdc117, Aebp1, Npc1l1,
H2az2, Snora9, Snhg15, Ccm2, Gm24000, Sec61g, Pno1, Dnaaf10, Etaa1, ENSMUSG00000086468, Peli1, Mir1933, Ugp2, Gm12043, Ehbp1, Commd1b, ENSMUSG00000085665, Fancl, Pnpt1, Fem1al, Snrnp25, Nprl3, Spdl1, Ccnjl, ENSMUSG00000045877,
ENSMUSG00000086686, Lsm11, Med7, Rnf130, Gm12195, Mgat4b, Sar1b, Ppp2ca, ENSMUSG00000093006, Sowaha, ENSMUSG00000054450, Septin8, Csf2, Gm12224, Anxa6, Ccdc69, Gm12247, Sh3bp5l, Or2t46, Gm12258, Wnt9a, Mprip, Rasd1, Rai1, Mir5100,
ENSMUSG00000077457, ENSMUSG00000085762, Gm24151, Tvp23b, ENSMUSG00000085113, Arhgap44, Tmem238l, Usp43, ENSMUSG00000055134, Rangrf, Cyb5d1, Naa38, Cldn7, Slc16a11, 4930544D05Rik, Pfn1, Mir6925, Derl2, Mis12, Tekt1, Mybbp1a, Tax1bp3, Emc6, Wdr81, Ywhae,
Vps53, Nsrp1, Mir423, Ssh2, Coro6, Git1, Proca1, Vtn, Lgals9, Gm44787, Utp6, Suz12, Atad5, Rhot1, Zfp207, Psmd11, Myo1d, Tmem98, Slfn9, Gm37391, Lhx1os, Mrm1, ENSMUSG00000087779, Rnft1, Vmp1,
Ptrh2, Rad51c, Tex14, ENSMUSG00000099291, ENSMUSG00000104856, Rnf43, Gm15892, Scpep1os, Rsad1, Acsf2, Lrrc59, ENSMUSG00000081007, ENSMUSG00000081586, Gm11522, Zfp652, Zfp652os, Nfe2l1, Copz2, Mir152, Mir8103, Gm11572, Pcgf2, Snora21, Rpl23, Ormdl3,
Casc3, Krtap3-1, Dnajc7, Dhx58, Rab5c, Mir6928, Coasy, Psmc3ip, Ramp2, Becn1, ENSMUSG00000065251, ENSMUSG00000065944, G6pc3, Higd1b, Mapt, Mettl2, Ern1, Cep95, Ddx5, Nol11, Helz, ENSMUSG00000086078, Slc16a6, Gm22378, Abca8b,
Abca5, Map2k6, Kcnj2, Hid1, Mrpl58, Armc7, Evpl, Gm11742, Prcd, ENSMUSG00000098792, Mfsd11, ENSMUSG00000085636, Bahcc1, Nploc4, Gcgr, Alyref, Anapc11, Npb, Rac3, Dus1l, Fasn, Pfn4, Fam228b, Atad2b, ENSMUSG00000073233,
Gm32828, Ldah, ENSMUSG00000112694, ENSMUSG00000111889, Pum2, Osr1, Gm38407, Gm4929, Trib2, ENSMUSG00000097580, Gm36372, Lpin1, Cys1, Rrm2, Gm17746, Rsad2, Rps7, Dld, ENSMUSG00000112171, 9130015A21Rik, Etv1, Arl4a, Zfp277, Dnajb9, Mir5627,
Strn3, Dtd2, ENSMUSG00000096214, Snx6, Ppp2r3c, Prorp, Brms1l, ENSMUSG00000086372, Gm22973, Trappc6b, Fbxo33, Gm527, Dnaaf2, ENSMUSG00000089153, 2700049A03Rik, Gm47555, Lrrc9, ENSMUSG00000087700, Gm47689, Wdr89, Syne2, Mthfd1, Gm47525, 4930426I24Rik, Plekhg3,
Mir5135, Fntb, Zfp36l1, Gm47766, Exd2, Erh, Slc39a9, ENSMUSG00000112880, Pcnx1, Gm29361, Acot2, Aldh6a1, Gm38355, Esrrb, Sel1l, Gm40893, Gm47138, Gm26839, Efcab11, Tdp1, Nrde2, Tc2n, Slc24a4, Gm16339, Golga5,
Lyset, Moap1, Ubr7, Gon7, Gm28051, Asb2, ENSMUSG00000090185, Serpina10, Glrx5, Cyp46a1, Dio3, Mir1247, Dio3os, Hsp90aa1, Gm26912, Ckb, Siva1, Pld4, ENSMUSG00000113259, ENSMUSG00000053499, Pitrm1, Zmynd11, Inhba, Yae1d1, Gm48778,
Sfrp4, H4c11, Gm11333, C230035I16Rik, H3c8, H3c7, H2bc9, H4c4, H1f2, BC005537, Gpld1, Gm11365, Exoc2, ENSMUSG00000056257, Serpinb1c, Gm11382, Slc22a23, Gm47157, Gm48707, ENSMUSG00000114828, Ssr1, Riok1, Cage1, ENSMUSG00000096932, Mir5124a
